GO term: replicative senescence
Species: Danio rerio
Database: Gene Ontology annotations
Description: The process by which normal somatic cells reach an irreversible stage of cell cycle arrest following multiple rounds of replication; this end stage is associated with marked changes in gene expression and function. This is a natural barrier to unlimited proliferation of somatic cells, and is believed to be contolled by telomere shortening.
Identifier: GO:0090399
Parent terms: is a cell cycle process
Aspect: biological process
Evidence codes: ISS sequence or structural similarity

Genes annotated directly (1):
- romo1 (reactive oxygen species modulator 1): involved in, ISS
